Ehf (ets homologous factor)
Mus musculus, TFLink, small- and large-scale evidence

Targets (2786):
Ntn3 Nagk Sema5b Mapda Man1b1 Slc28a3 Gne Fam76b Eloa Trim36 Mt2 Gpd2 Pphln1 Isyna1 Fam78a Dab2ip Tubb6 Ldlrad4 Rela Atp1a1 Plk2 Rhoq Cmpk2 Akirin1 Gm10762
Clcn7 Glis3 Raver1 Rasl2-9 Thbs3 Slc46a3 Tcf7l2 Podxl2 Nags Robo3 Nbeal2 Tasor Rbm46 Aspm Tgfbr1 Adamts9 Nudt16 Ss18 Rimklb Sgpp1 Sp1 Irf1 Runx1t1 Tmem170b Lig4
Sclt1 Grsf1 Oga Zfp62 Phlpp2 Ppp6r1 Tollip Spry1 Zmynd11 Mbd5 Htr1f Khdrbs2 Hnrnph1 Parg Garem2 Rap1gap Emg1 Armh3 Nup93 Elf1 Atrn Fbxw17 Rabl2 Nr2f1 Pou4f3
Kpna1 Gdpd5 Slc6a21 Clk2 Smc4 Dot1l Idh3g Cd2ap Tfap2c Ogfrl1 Cdan1 Zdhhc6 Rock2 Ermp1 Podxl Mtx1 Septin7 Cdon Wapl Apeh Atoh7 Fkbp4 Pou4f2 Gprc5b Ildr2
Prkcb Hint2 Zmynd12 Fndc3b Hbs1l Slx4ip Rab32 Ttll8 Trim13 Megf11 Gfpt2 Sncaip Arpc3 Abhd13 Meioc Hic2 Magi3 Gas6 Dscc1 Abca17 Gm27021 Anks1b 9130213A22Rik Olfm1 Wnt4
Srebf1 Nefh Nop9 Tmem132b Igf1r Epo Hagh Sycp2 Rarb Sp3 Hjurp Tm9sf1 Myorg Phldb3 Pkp4 Dzip3 Golga1 Copz2 N4bp2 Sec62 Rab12 Inpp5f Bsn Col2a1 Nkx1-1
Qng1 Klhl28 Mipol1 Slc24a4 Sart3 Zyg11b Mllt10 Spry4 Fut8 Eif4ebp2 Reps1 Esyt3 Prpf40a Smpd3 Rbm15b Jkamp Gm10198 Cldn11 Frrs1l Idi1 E2f3 Ywhah Arhgap44 Ccnl1 Septin3
Cbfa2t3 Cnot7 Spata24 Ralgapb Phf14 Ppl Poldip3 Zfp644 Impa1 Ewsr1 Kbtbd2 Col18a1 Dop1a Tfg Bcl6 Myl12b Arhgef4 Lrrc8c Gulp1 Cab39l Nebl Vmac Wnt9b Etv5 Rrp7a
Mtus1 Cxcl12 Phf21a Fbxo43 Smad2 Arih1 Dll1 Greb1 Trpm8 Cinp Cnot6l Chst13 Cxxc4 St6galnac3 Rbm20 2700049A03Rik Slc35b2 Mgat4b Ptpn1 Man1a Armc6 Zbtb37 Ascc3 Vamp2 Uggt2
Ylpm1 Dbn1 Prkra Ran Tead2 Acvr2a Dnajc2 Slc1a2 Arl6ip6 Zfp629 Prelid3b Lyzl4 Phf20l1 Mettl6 Vat1l Pced1b Acad9 Robo2 Syde2 Pacs1 Fam222a Dclk2 Ufl1 Lemd3 Rbm39
Fgf12 Rbfox2 Nr5a1 Tox3 Vdac1 Zbtb1 Alpl Zfand5 Otud4 Cript Nrk Brd4 Zglp1 Mamstr Elk4 Thap3 Cgref1 Vstm2a Coro7 Tbc1d1 Sh3bp4 Snx13 Nphp3 Cbx2 Cox11
Pogk Ca8 Tfam Pcmtd1 Ctnnb1 Aebp2 Rnf8 Invs Cdk2ap1 Lin52 Olfm3 Niban2 Efnb2 Nr4a3 Spryd7 Ahdc1 Cimap1d Crem Ndufa11 Rab11fip1 H1f7 Cfap119 Sccpdh Ldb1 Dbf4
Lekr1 Sidt2 Olig1 Svop Ptprm Gadl1 Ntsr2 Rab1b Psmc2 Cep63 Ift74 Tmem9b Gpx1 Arih2 Trf Phf3 Nxph3 Urb2 Cdyl2 Shroom2 Ccdc69 Osbpl1a Vegfb Hinfp Mafg
Kcna2 Rnf170 Ubald1 Tbc1d16 Rcbtb1 Flot2 Lnx2 3110082J24Rik Immp2l Ulk1 Dynlt1 Socs4 Nek6 Bub1 Map2k7 Pkn2 Gps1 Pitpnc1 Kif3a Asic4 Aff1 Myef2 Igfbp3 Gm9821 Prdx4
Thoc2l Gng5 Fndc3a Ebf4 Matk Alg6 Cdc50b Wwtr1 Msl2 Erfe Cacna1i Creld1 Snap23 Elmod1 Cfap184 Set Hcn3 Tlk2 Fam124a AW554918 Piwil2 H4c1 Slc4a1ap Camsap2 Plekha7
Osbpl10 Gm5468 Hdgfl3 Map2k2 Cnih3 L3mbtl4 Tpd52l1 Zfp639 Irak4 Dnajc19 Tcte2 Ppp3ca Dcaf13 Nectin1 Npc1 Epm2a Rprd2 Pcsk2 Sntg2 Tm9sf3 Braf Sp9 Washc5 Grm8 Lacc1
D930048N14Rik Gab2 Plagl2 Pdcd6ip Tubgcp4 Dimt1 Erp29 Mgst3 Adgra3 Tpd52 Strip1 Gak Micall2 Zfp423 Tmem240 Tyro3 Cbln1 H2az2 Nfrkb Nudt19 Rpf1 Pcgf6 Spata6l Rcor2 Mcmdc2
Lamtor2 Cacfd1 Axin2 Gm10719 Dgkq Colec12 Ctcf Tuba1b Arl5b Gng10 Nyap1 Cyp26a1 Tmem158 Vapa Ssbp2 St3gal4 Glb1 Phf21b Smc5 Ing5 Cdc14a Txndc16 Dlgap3 Pcsk6 Tmem120a
Fbxo7 Cbl Tanc2 Rpl35 Atp4a Tdrkh Dgat1 Tfrc Rnf2 Cox20 Lrrc41 Hpf1 Rcan3 St7 Hipk3 Crebzf Cldn10 Ccna1 Smtnl2 Snx3 Azin1 Ptprs Slc7a10 Klf15 Phka2
Alg11 Ppp1r9b Ism2 Pank2 Fchsd2 Phf1 Ptp4a3 Crlf3 Rnf103 Mrps14 Timm23 Atp6v0c Cobl Pnrc2 Mga Erbb3 Rab17 Smarcc1 Polr2m Fzd6 Cacng4 Piwil1 Dlg5 Phip Prxl2a
Slu7 Ramp2 Idua Emilin3 Slc12a6 Dsg2 Smurf2 Mlf2 Tmem130 Prdm11 Gdpgp1 Igsf9b Anapc13 Rhbdl1 Pak6 Mtmr2 Zfp326 Nfya Rrm2b Cln5 Notum Plcd3 Emc8 Shisa5 Cox4i1
Wdhd1 Adgrg6 Hectd1 Pjvk Plcb4 Grhl1 Hdac6 Brsk2 Afdn Rab11fip3 Mia2 Cdyl Cstf2 Mapkap1 D130043K22Rik Ccnd3 Kiaa0895 C1qtnf4 Pde1b Mbp Bspry Alg12 Nfatc2 Atp6v0d1 Peg3
Ppih Stxbp4 Syt2 Edil3 Hnrnpa0 Zfp382 Ndrg4 Map4 Scrn3 Adgrb1 Maml1 Mkrn1 Tmeff1 Zfp592 Rab33b Ino80 Galnt16 Uba5 Polr3d Dipk1c Kit Rdh5 Usp48 Kif1a Sstr4
Ube2g2 Igfbp2 P4ha1 Zyg11a Tnfaip2 Cdr2 Nipal2 Ssh3 Frg2f1 Sdhaf4 Tunar Bzw1 Plekho2 Thada Rab35 Ccdc43 Desi1 Smox Tmem106b Rundc3a Cdc25b 4930447C04Rik Slc35h1 Senp6 Srrm1
Megf10 Foxn4 Pdss1 Plcl2 Grip2 Gpr155 Rnft2 Tmub1 Papola Znrf1 Rnf207 Cds2 Dpy19l3 Jazf1 Emc10 Ehd1 Nrxn1 Morn1 Dock6 Taf6l Cnp Cpeb3 Ntrk3 Kars1 Fzd7
Cdh4 Tbl1xr1 Trabd2b Cntrl Reep3 Tob1 Pnkd Usp10 Ildr1 Eny2 Nfx1 Foxj1 Cep78 Pask Prkci Rps14 Fxr1 Mief1 Rgl1 Zdhhc7 Pde4dip Diaph3 Eif2ak4 Gm28051 Rrm2
Gja4 Gtf2h5 Sra1 Gm21863 Kidins220 Dph6 Bambi Ibtk Bicdl1 Cib1 Acadl Doc2b L3mbtl3 Prpf3 Srprb Obsl1 Uckl1 Dbr1 Alyref Arl4c Cnot2 Hand1 H1f10 Ostf1 Il6st
Tmem116 Adam22 Apmap Chrac1 Hspbap1 Smpd4 Peli1 Rbm12 Tmem198 Cmtm7 Sobp Rnf139 St6galnac6 Mis18bp1 Dgka Col8a1 Ywhaz Gm28036 Tmem41a Atp1b1 Foxn3 Palld Hbp1 Tmem80 Slc30a9
Nalf2 Celsr2 Gpr25 Etfa Riox2 2310033P09Rik Med1 Spc25 Crocc Arid3c Polg Pabir1 Ttpal Fam78b Ikzf3 Cep104 Adamtsl3 Ppp1r12c Atp7b Acot7 Synrg Kdm2b Tprg1l Gm21981 Thoc7
Pou2f2 Degs2 Tomm70a Cic Slc25a4 Hdac5 Gon7 Crim1 Ubl5 Cacna2d3 Pomgnt1 Naa15 Ptprd Nemp1 Tmem248 Cox6c Msrb3 Entpd2 Ak8 Spef1 Dhx15 Rab7 Ola1 Zfp148 Usp18
Actl6a Mertk Mier2 Narf Amfr Kif17 Pbx3 Pakap Ifrd1 Zfyve16 Snapc2 Chaf1b Lhcgr Ankrd6 Thrb Ddx11 Kif5b Tnfrsf25 Erbin Slc33a1 Stum Asb7 Trim14 Ing1 Carm1
Sh3rf1 Magi2 Ap2a1 Ism1 Fam120a Pgap6 Aldh9a1 Gm10717 Unc5c Col13a1 Fhl1 Rab34 Atad1 Hoxa5 Golim4 Dbndd1 Hp1bp3 Esco1 Ephx4 Apba1 Bloc1s1 P4hb Zmiz2 Cutc Rbks
Mrpl57 Prdm6 Slc43a2 Dolpp1 Mapre1 Phb2 Fiz1 Trim59 Efcab14 Klhl7 Kif2a Smad4 Tbc1d4 Abtb1 Banp Cdk2 Tm9sf2 Ankrd9 Trib2 Pigo Tmpo Cdc42 Sgpl1 Tigd3 Col8a2
Hsp90aa1 Pdk1 Ncor2 Thsd4 Dram2 Ablim1 Cul4a Atg2a Nbea Larp1b Qki Grk2 Mcl1 Psip1 Cry1 Fam8a1 Mfsd6 Fscn1 Ranbp17 Cfl2 Vps4a Hyal2 Proser3 Ntan1 Prkrip1
Pcdh1 Tcp11l1 Tafa5 Unc5b Nsun2 Cspg5 3110070M22Rik Synm Golt1b Far1 Nae1 Mast4 Slc35d1 Slk Hipk2 Atp2c1 Mthfd2 Prkcd Suz12 Eif4g1 2010109A12Rik Hcn1 Rhno1 Homer1 Uap1
Slc66a3 Rbm11 Stard7 Tmem59 Capza2 Cbr1b Arid1a Smyd4 Krt72 Ccdc85b Cnnm3 Kpna4 Snai1 Ppil4 Tex30 Nek9 Dusp4 Foxn2 Gltp Mtfmt Slc25a5 Ndufb5 Bloc1s4 Izumo2 Oplah
Lama1 Kcnh2 Slc15a4 Tppp Pdia6 Arpc5 Thra Gprin2 Zbtb24 Cox15 Dync1h1 Ca10 Dnajb12 Wdr53 Zswim8 Cdh2 Pip5k1b Camk1 Rnaseh2c Plekhm1 Osbpl2 Txndc17 Naa16 Fbxw7 Rbpj
Hnrnpr Arhgdig Tmem9 Tmem62 Sacm1l Glce Ly6k Ndc80 Me2 Amph Vegfa Insl3 Osbpl9 Ccdc18 Hemk2 Ppp1r7 Anp32b Pros1 Mgat3 Antxr2 Uqcrfs1 Prr14l Emx2 Cartpt Flcn
Slc25a43 Catsper2 Rps20 Kdg4 Foxp4 Large1 Hs2st1 Actl6b Bmper Pgls Ube2c Shisa7 Chst2 Prss50 Ext1 Tsen54 Hspa5 Ano6 Glo1 Hnrnpdl Ptdss2 Pde10a Tex2 Bora Ptk2
Mrgbp Recql4 Elavl2 Pear1 Gcgr Cep57 Adck1 Ercc6l Pkia Lmln Kmt5a Dr1 Setd1b Ccdc158 Naa40 Synpo Rhbdd3 Slc6a5 Kcnb2 Nt5c3 Guf1 Pcbp3 Zfp346 Rnf138 Tcf12
Rsf1 Plaa Necab1 Efna2 Prdm16 Elovl4 Anapc11 Lhfpl3 Wtap Sgms2 Lrrc28 Trank1 Madd Slc2a1 Akap7 Add3 Wwc1 Tmf1 Lypd6b Rab13 Ankrd10 Dnttip1 Tfdp2 Lancl2 Ccnj
Hook1 Prss16 Bri3 Med9 Rgs7 Cers6 Kif21b Sox11 Ttc34 Bnip2 Oxld1 Abl1 Maf1 Rimkla Necab2 Gm266 Galnt2 Taf4b Snap29 Nkain3 Rab40c Srsf5 Tsc22d2 Mims1 Prpf38b
Maip1 Sds Ube2b Lemd2 Slmap Mtnap1 Dock3 Spats2l Qrfprl Wscd1 Otud7a Atad3a Fbxo36 Plppr4 Enox1 Yipf3 Pdia4 Rai14 Usp29 Adcy9 Cenpf Pcolce Oard1 Phldb1 Pgp
Naxe Rplp0 Shisa6 Gabrg3 L3hypdh Nrg4 Entpd7 E2f7 Lrp2 Pdia3 Lypla2 Kif19a Tatdn2 Gpr176 Arfip1 Dlgap2 Stat3 Npas1 Asic2 Cpeb2 Rps8 Sos2 Trib3 Epha2 Polr1c
Atp8a2 Arhgap27 Fli1 Fam131a Dnaja3 Slc7a2 Dhx30 Nfkbid Ass1 Lpar3 Elf2 Six6 Zfp275 Prkar1b Ubap2l Plek2 Nap1l5 Tesk1 Tmem50b Dzip1 Rilp Scrib Dap3 Fbxl7 Nucks1
Tecpr1 Maoa Yaf2 Ppp5c Rnf166 Hspd1 Ptch1 Zfp395 Rps3 Sirpa Prmt6 Rasl11a Ptbp1 Zcrb1 Amotl2 Gm29394 Lrrc8d Uqcrh Nmnat2 1700001O22Rik Calb1 Atp8a1 Nt5c 5730507C01Rik Edem1
Adrm1 Dusp15 Alg2 Shb Pam Memo1 Tyw5 Ddx4 Fam167a Mcub Uba6 Nova1 Nup50 Alg5 Rtn2 Parp12 Rxra Nbas Ywhaq Bend4 Vps37a Pygo2 Srsf9 Kifc5b Srsf11
Rnf128 Nopchap1 Ucp1 Rad18 Supt7l Rnf26 Srpra Daglb Atxn7l3b Ubfd1 Nubpl Sec31a Bach2 Pcnx2 Idnk Abcb8 Nmrk1 Ccdc40 Dhx40 Myo9b Cltb Ppcs Trip12 Tnip1 Phf2
Smu1 Dpm1 Cyp51 Qrich1 Taok2 Znrf2 Trp53rkb Fam234b Cpne8 Gsdme Lgr4 Erp44 Taf5 Gpbp1 Cracd Fam53c Pradc1 Rbck1 Yap1 Pou2af3 Golga4 Yrdc Arhgap11a Rbm33 Rprd1b
Jam3 Actr3b Pcmt1 Ppp4r3b Knop1 Cyba Bcorl1 Ccdc106 Foxo6 Ift20 Mzb1 Cep135 Tent5a Bola3 Uap1l1 Nsfl1c Wbp4 Mrm1 Ust Lgalsl Arhgap39 Tmem208 Cemip2 Tirap Spata13
Exosc3 Tdp1 Usp30 Wnk2 Mxd3 Fbxo31 Gm21974 4933424G06Rik Ptprf Shank2 Prdx6 Pafah1b3 Lsm8 Mtmr14 Zbtb17 Ttc21a Sema6d Polk Pdzd8 Slc68a2 Sf1 Usp24 Prpf40b Uhmk1 Senp1
Fam161a Grpel2 Ralgds Uqcrc2 Txndc5 Timeless Ssbp1 She Foxj3 Nt5dc3 Asl Trim44 Sox6 Med14 Adgre5 Fbxo21 Tmem115 Zranb2 Gde1 Mapre2 Mfap3 Hs6st3 Tmem266 Dusp7 Tada2b
Gfra1 Nagpa Slc25a51 Trappc8 Arhgef28 Bad Ap1ar Hic1 Slc12a8 Denr Zswim7 Rcor3 Pank1 Gm21985 Ero1b Ubr2 Ado Hr Trim23 Aamdc Rtcb Lats1 Eif1b Ssc4d 4933428G20Rik
Prickle1 Fkbp9 Asb6 Taf15 Suds3 Ostm1 Cttn Jakmip3 Ubxn7 Impdh1 Atxn10 Usp3 Aarsd1 Zfp185 Faah Ube2t Taf5l Rps23rg1 Sox12 Iqck Ccdc61 Lingo1 Racgap1 Terb1 Septin11
Ncbp2as2 Rab29 Cops8 Ppp1r27 Ethe1 Rif1 Sumo3 Slc25a48 Mtcl2 Mcmbp Gm10720 Rpl27 Kdsr Dido1 Arfgef1 Slc9a3 Pcyt2 Fam171b Ptges3 Zbtb47 Cluh Cep57l1 Cbx1 Nrep Atp6v1b2
Btbd10 Ubxn11 Usp43 Mrpl14 Commd6 Scx Wdsub1 Kank1 Arrdc3 Srgap1 Tmem120b Rpa1 Tpt1 Syt10 Rad54b Usp35 Alk Samtor Thop1 Vezt Ice2 Lhx4 Fahd1 Bmp8a Isl1
Gadd45g Bpifa1 Plekhb2 Phactr2 Recql Bclaf3 Chd4 Mtfr1 Zdhhc21 Stau2 Sdk2 Capn7 Arpp19 Exosc8 Mboat2 Rsad1 Nos1 Sall3 Gorasp2 Prr5 Mapk9 Iqank1 Arid4a Gnaq Ppp1r12a
Id4 Aatk H3-3a Vipr1 Golga5 Chrna4 Dync1i2 Adck2 Srd5a1 Dpp8 Cacnb2 Pmpcb Dexi Sec24a Rnf38 A530084C06Rik Abhd15 Shroom1 Strn3 Rasl12 Cct7 Sh3rf3 Lcmt2 Agl Tbx4
Ago2 Epb41l1 Zmiz1 Ncoa7 Plekhm2 Zbtb25 Slc25a28 Bcap29 Akt3 D3Ertd751e Syt7 L3mbtl2 Pfkfb2 Ankle1 Syk Zfp292 Sez6 Rgmb Msrb2 Pde7b Ap1g1 Sfi1 Lpgat1 Cep83 Rnf114
Acd Myc Ankrd28 Usp21 Ccdc112 Vcpkmt Myh7b Tmie Sh3tc1 Ca7 Serac1 Acsl1 Blcap Arhgap20 Map3k1 Sike1 Siral2 Proser2 Dock10 Ccdc34 Dtnbp1 Ssx2ip Lyrm4 Tmem200b Pdzrn3
Nufip2 Hmgn2 Tmem268 Inhbb Ing2 Pskh1 Etnk1 Zscan29 Rabggtb Amotl1 Card10 B3galnt1 Rtn4rl2 Atp2b2 Pcid2 Rgs19 Man1c1 Grk3 Ark2c Pms1 Mgll Gsk3b Zfas1 Atp23 Ube2e1
Arpin Rab23 Tbr1 4930524J08Rik Ptpn5 Dnmt3a Stt3b Setdb2 H1f4 Nr3c2 Alg1 Mrps2 Rcor1 Slc12a5 Uhrf1 Grid1 Hmcn1 Lima1 Ccdc38 Tradd Dst Acadm Slc60a2a Slc17a7 Tesmin
Npas2 Bmi1 Robo1 Fam222b Ttll3 Sppl3 Tbkbp1 Stk3 Apbb1 Cdk12 Fam204a Tmem25 Gbx2 Ythdc1 Tmed5 Tmem135 Tuba4a Zfp217 Smchd1 Ufm1 Phf13 Gm20696 Sesn1 Tlr12 Kat8
Actn1 Slc9a1 Bbip1 Syndig1l Slc10a7 B3glct Ssbp4 Tgfb1 Igsf3 Rars2 Eif3b Dnah17 Timp3 Fahd2a Jhy Ppp1r14a Smad9 Glp1r Fem1b Clec1b Gm5617 Fgf18 Galnt11 Acad11 Ppm1a
Mafb Atf3 Inpp5e Myo5b Ubr4 Mreg Wac Pld1 Gdnf Tbx2 Klhdc2 Galnt17 Dnal4 Fbxo11 Rpl36a Mctp1 Ccdc92 Ago3 Cul1 Alkbh3 Tpbgl Aco2 Rbbp6 Hdac7 Deaf1
Fnbp1 Gnb2 Sec61a1 Efna3 Mthfd1l Fkbp3 Ccnyl1 Ppp1r3e Mtarc2 Nedd9 Zfp277 Slc25a29 Ankrd34b Ube3a Cul2 Rap1gds1 Sec61b Iffo1 Moap1 Arl5a Ttll13 Hexb Tmem175 Drg1 Mbtd1
Gm10447 Mlec Eml4 Grin1 Cacnb3 Mtrf1l Mtnr1b Plcg1 Smad1 Lasp1 Mtg1 Hook3 Tspan33 Trhde Kank4 St6galnac4 Kcnc4 Sugp2 Slc25a3 Rnf185 S100a10 Gm10643 Rnf149 Dhcr24 Brd10
Map1lc3a Prex1 Mpg Usf3 Crcp Ggt7 Gapvd1 Eml3 Pard3b Msantd3 Upp2 Xrcc3 Vangl2 Klc1 Misp Herc3 Nicol1 Pomt1 Eml1 Mal2 Dmpk Auts2 Ppp1r9a Ush1g Zfp24
Slc39a11 Sh3gl2 Mllt3 Birc6 Morn2 Sack1g Tbcc Sh2d4a Ccdc137 Zfp174 Mtmr7 Ubald2 Rictor Tle4 Slc39a3 Fndc4 Ginm1 Bop1 Gm10645 Rcan2 Adamts1 Epb41l3 Gse1 Cops7a Zbtb2
Cacna1a Bms1 Gcc1 Fbxo28 Eif4g2 Zfp866 Tmem163 Erap1 Fras1 Isca1 Glul Ube2i Tmem229b Fnip2 Usp1 Cdk14 Ubxn8 Prrg3 Ascc2 Marchf8 Tex19.1 Kcnn1 Psme4 Lzts2 Zeb1
Arhgap4 Epha5 Ccdc157 Neurog3 Pdcl3 Mei4 Tceanc2 Nck2 Gpr137 Snx12 Artn Pard3 Mms22l Lpin2 Bap1 Zfp281 Spata32 Exosc4 Pde4c Cdr2l Commd7 Kxd1 Stxbp6 Dennd11 Gnb1
Grik3 Psd3 Tnfaip1 Pxk Pdgfra Scn8a Fgd6 Rnf7l Rsrc1 Sp4 Wiz Fdx2 Pik3r2 Meiosin Baiap3 Cxxc5 Camkk2 Smad3 Hnrnpd Calm3 Akr1b1 Ube2q2 Lrwd1 Extl3 Snx21
Rpl27a Nmi Ttc9c Slc25a40 Xkr6 Cnr1 Gga2 Bnc2 Pdp1 Mbd6 Itsn1 Gns Itgb1 Phlda3 Adh5 Zfp553 Men1 Acss2 Pitpnm2 Basp1 Samd4 Nmd3 Socs1 Usf2 Gpr137c
Vti1b Otop2 Kcnd3 Lyset Ube2j1 Fgfr2 Popdc1 Tulp3 Pias2 Paqr8 Mzt1 Slc30a3 Jdp2 Rpl13a Rfx3 Rab11fip5 Hccs Carmil1 Edn3 Neurl1b Rchy1 Ndufs6 Asnsd1 Elovl1 Vsir
Gscdt Rps4x Col5a1 Sbk1 Smg1 Pi4ka Slc4a4 Frmd4b Naa10 Hoxa3 Tmem132c Nudt9 Ndc1 Tigd5 Nrg3 Pex7 Card19 Ss18l1 Ebag9 Cyb561 Tbc1d24 Pou4f1 Aass Plppr1 Ankrd24
Polr2l P3h1 Mxi1 Trp53i11 Nup54 A730071L15Rik Rims2 Nacad Rnpepl1 Dbp Ciao2b Cab39 Gm7008 Ska3 Kcng3 Rfxap Get4 Igsf8 Ppif Anxa11 Baiap2 Smad7 Gba2 Galnt6 Rnf7
Pax2 Cap2 Sun2 Rom1 Jph1 Zfp12 Cenpn Steap2 Coxfa4 Cpm Rreb1 1600014C23Rik Pwwp3a Caprin2 Tusc1 Pmp22 Stag3 Tmem74b Dll3 Mlf1 Arid2 Eif1a Hunk Icmt Hoxc9
Synj1 Jmjd1c Fkbp1a Usp28 Tmem179b Wnt11 Meis3 Sap30 Hyi Pofut1 Cotl1 Phox2a Ap5b1 Hoxd1 Slc38a11 Frat1 Dctn1 Haus8 Nt5c2 Arhgap29 Slc35d2 Crtap Gm28778 Slc9d1 Stag1
Nbn Micos10 Wtip Mthfd2l Iqch Ncbp2 Gipc1 Kcnj12 Nhlrc1 Hells Orc3 C2cd2 Morc2b Sigirr Rnmt Cirsr Ptprz1 Shq1 Tmem165 Ung Mex3a Cct8 Cept1 Lmna Nadk
Dnajb11 Pdf Dnaja1 Dennd6b Tfdp1 Mphosph9 Safb2 Mrpl2 Adcy2 Ctdsp1 Ccne1 Tdrd3 Arf5 Ddx39a Ppat Psmd3 Tspan9 Trpm2 Ezr Syt12 Elmo1 Gnas Calm1 Slc6a17 Zfp711
Drgx Cdk13 Pip4k2a Zdhhc5 Tmppe Pds5a Fermt2 Tlx3 Furin Twist1 Cggbp1 Pcdh8 Dnajb4 Smim10l1 Polr1d Ppp1cc Pcsk5 Bbc3 Rmnd5b Rasl10a Vps51 Kif18b Pcbp4 Prdm15 Taf1c
Zfp740 Maea Serpine2 Mtdh Tlcd1 Ddx46 Fbxw2 Ajap1 Sox7 Mettl1 Unc13a Lsm14a Ubr7 Bcar3 Fbrsl1 Spast Epn1 Cul3 Camk2b Slc12a4 Mdga1 Eef1a2 Cebpd Irf2bpl Fbxl20
Plekhg4 Eaf1 Fbxl14 Mief2 Engase Ndufa10 Slc7a4 Gm2a Magi1 Dusp2 Als2cl Nsmf Hmces Kcnq2 Stac Mkks Tal1 Tshz3 Ubxn2a Aldh6a1 Eef1d Rgs20 Marveld2 St3gal6 Slc35e1
Hecw2 Diablo Ormdl1 Dlc1 Crls1 Ppig Slpi Plekha3 Dio3 Vipr2 Decr1 Ncln Ears2 Efcc1 Ankrd33b Mta2 Crat Chmp2a Hspa12b Ankmy2 Stam2 Rb1cc1 Bfar Kcnc1 Rab3c
Mrpl33 Chpf Prag1 Ccl25 Tram1 Gfpt1 Nr2f2 Plaat5 Unc5d Piezo1 Babam2 Tlr11 Lhfpl6 Calm2 Hspg2 Hnrnpa2b1 Rtn1 Zfp575 Rpl32 H2ax Nrbp1 Cacna1c Lrrc42 Reln Kpnb1
Nfxl1 Atp5if1 Ctnna1 Nop56 Stc2 Mfhas1 Dffb Zbed3 Tbccd1 Hspb6 Hoxa7 Cisd3 Lrp8 Pmepa1 Celf5 Spc24 Slc37a3 Pdcd2 Akap9 B930094E09Rik Lemd1 Macroh2a1 Dna2 Fmnl1 Ablim2
Adgrl2 Spsb3 Ppfia3 Lrrc14 Ttc19 Map6 Tnfrsf11a Tdrd1 Mettl22 Tmem192 Myh11 Mybl2 Epc1 Tut4 Mknk2 Baz1b Ccz1 Ankrd52 Mettl3 Yjefn3 Tmco1 Slc26a2 Gm527 Maf Wscd2
Clstn2 Bmp6 Mrpl17 Wrn Spr Ikzf2 Espn Nsun6 Rhoc Rbm25 Erc2 Msc Arhgap22 Fst Msgn1 Grm6 Smarcad1 Plcb2 Frs3 Gabpb1 9030612E09Rik Rspo4 Phospho2 Trappc10 Jakmip1
Fam184a Brap Mtrr Crot Mn1 Raly Jph4 Vax2 Nfkb2 Sh2b3 Rasl10b Tti1 Trps1 Eif4e3 Pax5 Nkd1 Uso1 Fgf13 Otulinl Epc2 Arl8a Slc29a3 Acvr1 Vkorc1 Kansl3
N4bp2l1 Upf1 Ccdc148 Nacc2 Kansl1 Cpne7 Nsmce2 Gm17535 Kcnj4 Faf2 Dnlz Agbl5 Sharpin Abcg2 Nek7 Kdelr1 Sema6a Htra2 Acsl6 Pdgfa Phf5a Lrp5 Arl14ep Hexim2 Nr4a2
Mrpl47 Cacna1d Picalm Suv39h1 Wdr54 Ift80 Utp18 Ptp4a1 Foxq1 Nme4 Hs6st2 Rai1 Cbs Pard6b Polr3h Pdik1l Mpc2 Ltbp2 H2az1 Aatf Zmynd19 Gpx7 Nfkb1 Pibf1 Dhrs1
Kmt2a Celsr1 Rbfox3 Atxn7l2 Gcn1 Hmgcl Bltp3b Eef1akmt3 Phf7 Teddm2 Pabpn1 Safb Lrrk2 Ptpn18 Brd3 Yod1 Klhdc1 Nkain4 Aars1 Fbxl9 Rgs9bp Pigm Spata1 Midn Ctu2
Prickle4 Trim11 Matn4 Pwwp2a Mccc2 Tmem185b Map1a Nrxn2 Dgkz Dipk1a Klf11 Tmem64 Bhlhe23 Zfp703 Farp1 Kif21a Tmem267 Tfeb Plxnc1 Rasa3 Csnk2a1 Atad2 Ttc32 Cltc Pgm2
Ubc Acan Ythdf1 Armc7 Gabrq Inhca Dusp16 Papolg Dennd1a Zkscan2 Cep68 Hddc2 Abcd3 Ercc6 6820408C15Rik Elapor2 Ccdc50 Inka2 Pxdc1 Ssu72 Myo18a Tmcc2 Lhx2 Chsy3 Triobp
Nubp2 Uba52 Usp53 Tlx2 Kif26b Hspe1 Hspa4 Kank2 Mex3c Gorasp1 Pole4 Tspan4 Atxn2 Hmx3 Irs2 Shmt1 Avl9 Setd5 Nit2 Chrng Prdm1 Arhgef1 Alkal1 Zfp982 Zic4
Cyth2 Gipc2 Sfxn5 Dagla Rpsa Znfx1 Slc49a4 Vopp1 Zfat Armc9 Cirbp Cfap210 Kdm4d Cfap69 Cdca7 Il20ra Man2a1 Zdbf2 Ypel1 Arhgef7 Nos1ap Ntsr1 Ptpre Ptpa Kctd21
Dcdc2a Wsb1 Vti1a Brsk1 Rab5a Prkca Setx Sim2 Fbxo22 Atg4c Bcl3 Asap2 Cyrib Pgbd5 Prune2 Trappc13 Ift25 Dcaf6 Rbmxl2 Eps8l2 Lhfpl2 Dcun1d1 Cpne2 P4ha2 Pnck
Cenpt Acad10 Cip2a Selenof Eef1a1 Kcnk2 Fgf15 Shisa2 Sfmbt1 Zfp296 Tac1 Cfap100 Abca3 Meis1 Gpx4 Runx2 Amdhd1 Kctd6 Angel2 Zfp696 Ccdc73 Zhx1 Foxc1 Spaca9 Actr1b
Zc3h14 Kifc3 Glipr2 Kctd1 Ttyh2 Rft1 Htr6 Zkscan16 Foxp1 Aagab Hsf1 Pithd1 Sstr2 Chd7 Map7d1 Vgll4 Rnf217 Dclre1a Adamts8 Osbpl8 Slc27a3 Dlx2 Lrrc58 Tpmt Paics
Zbtb44 Sucla2 Sall4 Faxc Asb1 Ctdp1 Noxo1 Rptor Gpsm2 Dock4 Gclm Tjp1 Xpnpep1 Slc35a3 Usp37 Oser1 Acads Zfp664 Elavl1 Smagp Hfm1 Relt Phykpl Ube2g1 Wfdc3
Rgp1 Ntrk1 Mrps24 Gcnt1 Got2 Spring1 Gsg1l2 Gck Champ1 Itgb4 Ssr4 Atp2b1 Slc6a11 Il7 Ski Sf3b1 Stat5b Hs3st5 Ddx23 Pofut4 Trnp1 Fam221b Map4k4 Npepl1 Fbl
Wdfy1 Nrtn Ncs1 Lins1 Msl1 Zfp641 Phyhipl Eed Xrcc6 Ccdc116 Tmed7 Fbxl18 Ryr3 Psmb7 Odc1 Rarg Cnot3 Bsg Sec22a Cpne1 Gata2 Crybg1 Rdx Sinhcaf Cdh18
Lsamp Shisa9 Evi5 Vmn1r4 Epb41l4b Plec Ippk Mecom Pard6a Hdgf Zswim5 Slc24a2 Satb2 Mob1b Prpf19 C1ql1 Adra1b Zfp367 Polr2h Fxr2 Doc2a Unc13b Creld2 Tcf4 Ccdc122
Lama2 Chka Ehd3 Pop5 Zfp287 Fbxl8 Prrt1b Pip4p1 Gm28308 Tgfa Matr3 Lama5 Sufu Syt5 St3gal3 Gpc2 Rnf4 Batf3 Met Myo1b Dusp22 Mob3c Hoxd10 Lats2 Chsy1
Hoxb13 Snrpe Hspa8 Tpgs2 Ttc13 Uaca Sbf1 Donson Ice1 Prkacb Me3 Ihh Pik3ip1 Nanos1 Zfp617 Sec24d Zbtb42 Ppm1g Slc38a12 Slc52a2 Cabp7 Filip1l Mef2d Otub2 Vsig10
Fbxo33 Uhrf2 Nab2 Fastkd3 Tmem8b Cd164 Wdr41 Jade3 Vcf1 Purg Cux1 Eif3m Taf4 Topbp1 Smpd1 Lrp3 Rcc2 Sack1h Svil Rxylt1 Slc35g2 Gtf2e2 Dusp5 Celf1 Kcns1
Hmx1 Gm43720 Pcnx1 Fgfr1 Plagl1 Ttc7 Etv4 Adarb1 Alkal2 Sprtn Tox2 Hoxa1 Tmc7 Dock1 Ubtd2 Ubl3 Rnf215 Wdr70 Nfil3 Cdpf1 Arhgef37 Abl2 Mob1a Syncrip Erc1
Piezo2 Tgfbrap1 Fgd4 Ark2n Ttc21b Rab3d Atg2b Ccdc88c Foxf1 Lrrc10b Ssh1 Mmp14 Xkr8 Cpxm2 Ppm1m Agpat5 Gpr12 Cux2 Atp1b3 Zdhhc20 Fam181b Spatc1l Slc35g1 Morc2a Tmem168
Spire2 Timm50 Aqp5 Gpc1 Nat9 Ficd Cmc2 Pals2 Specc1 Slc22a15 Rasgrf1 Cib2 Ppp1r13b Hace1 Atg16l1 Cd24a Kcnb1 Odf2 Eif4enif1 Rasgrf2 Pnma1 Gm6658 Gpr135 Nipsnap3a Smarcb1
Gpcpd1 Thoc3 Dpep3 Tent4a Eif5 Fxyd5 Pus7l Me1 Adam32 Cep126 Ndufa13 Slc5a8 Ulk2 Gm29427 Sprn Raf1 Parp8 Gm11168 Apbb3 Agrn Rpl11 N4bp3 Gnb4 Pknox1 Faap100
Fam169a Mrpl3 Amigo2 Ccna2 Esyt1 Hcn2 Prkab2 Galnt13 Lrpprc Ddhd1 Abcb6 Kcnip3 Tmem51 Alg9 Ythdf2 Ints1 Sox8 Ppp2r2c Pygo1 Vgll2 Nrros Rnf212 Psma6 Kcnq3 Pom121l2
Mrpl52 Bbx Nudt18 Ash1l Ankrd50 Gm20422 Ercc1 Stard10 Lsm11 Zfyve21 Ubqln1
